EIF4E1B (Homo sapiens): relations recorded in curated interaction databases

EIF4E1B interacts with EIF4E (BioGRID) [PMID 33961781]; EIF4EBP1 (IntAct/BioGRID) [PMID 32296183, 33961781]; SOX2 (BioGRID) [PMID 34732716].